Organism: Homo sapiens
Source: Enrichr library PFOCR Pathways 2023
Set type: genes read from a pathway figure of a published paper
Resource: https://pfocr.wikipathways.org/

Genes (13):
TSLP, IL25, TOX, GATA3, IL33, RORA, ID2, IL22, RUNX3, IL22B, IFNG, NFIL3, AHR

Gene set: PMC4655423 F1
Study: PMC4655423
